# positive regulation of phosphorylation

Organism: Caenorhabditis elegans
Source: Gene Ontology annotations
Aspect: biological process
Evidence codes: IDA direct assay

Any process that activates or increases the frequency, rate or extent of addition of phosphate groups to a molecule.

Genes annotated directly (1):
- rsf-1 (Ras association domain-containing protein 1 homolog): involved in, IDA PMID:23103556

Further genes annotated to more specific terms (4):
- fem-3 (Sex-determination protein fem-3)
- mlk-1 (Mitogen-activated protein kinase kinase kinase mlk-1)
- oma-1 (CCCH-type zinc finger protein oma-1)
- oma-2 (CCCH-type zinc finger protein oma-2)

Identifier: GO:0042327
Synonyms: up regulation of phosphorylation; up-regulation of phosphorylation; upregulation of phosphorylation
Parent terms: is a regulation of phosphorylation; is a positive regulation of phosphate metabolic process
Regulates: positively regulates phosphorylation
Child terms with annotated genes: positive regulation of protein phosphorylation (4); positive regulation of kinase activity (3)
